GO term: store-operated calcium channel activity
Species: Xenopus tropicalis
Database: Gene Ontology annotations
Description: A ligand-gated ion channel activity which transports calcium in response to emptying of intracellular calcium stores.
Identifier: GO:0015279
Parent terms: is a calcium channel activity
Aspect: molecular function
Evidence codes: IBA biological aspect of ancestor

Genes annotated directly: enables, IBA (8):
- trpc5 (transient receptor potential cation channel, subfamily C, member 5)
- trpc2 (transient receptor potential cation channel subfamily C member 2)
- trpc1 (transient receptor potential cation channel, subfamily C, member 1)
- trpc3 (transient receptor potential cation channel, subfamily C, member 3)
- orai2 (ORAI calcium release-activated calcium modulator 2)
- orai1 (ORAI calcium release-activated calcium modulator 1)
- trpc4 (transient receptor potential cation channel, subfamily C, member 4)
- trpc6 (transient receptor potential cation channel, subfamily C, member 6)
